interleukin-5 production
Homo sapiens, miEAA, miRPathDB GO Biological process mature

microRNAs (2):
- hsa-miR-605-3p
- hsa-miR-31-5p
